TG(18:1(11Z)/15:0/20:3n6)
Homo sapiens, Harmonizome dataset HMDB Metabolites of Enzymes

Link: http://www.hmdb.ca/metabolites/HMDB49102
Set type: metabolite
Association: protein-metabolite associations by manual literature curation
Measurement: association by literature curation

Genes (34):
APOA1, APOA4, APOA5, APOB, APOC3, APOE, CD36, CEL, CES1, CETP, CPT1A, CPT1B, CPT2, DGAT1, DGAT2, LIPA, LIPC, LIPE, LIPF, LIPG, LPL, MGLL, MOGAT1, MOGAT2, MOGAT3,
MTTP, P4HB, PLB1, PNLIP, PNLIPRP1, PNLIPRP2, PNPLA3, PNPLA4, SLC27A1
